SELENOS (Homo sapiens): relations recorded in curated interaction databases

SELENOS interacts with AMFR (BioGRID) [PMID 17872946, 21832065]; APOA5 (IntAct/BioGRID) [PMID 32296183]; APOB (IntAct/BioGRID) [PMID 19164805]; ATP2A1 (BioGRID) [PMID 34079125]; CAV1 (BioGRID) [PMID 24089527]; CFTR (IntAct/BioGRID) [PMID 29555962, 36012204]; CKAP4 (BioGRID) [PMID 25008318, 34079125]; CYCS (BioGRID) [PMID 33961781]; DERL1 (IntAct/BioGRID/HPRD) [PMID 15215856, 16186509, 16186510, 16289116, 17872946, 21832065 and 2 more]; DERL2 (IntAct/BioGRID) [PMID 16186509, 22119785, 23867461]; EDEM1 (BioGRID) [PMID 33671632]; FAF2 (IntAct/BioGRID) [PMID 22119785]; FOXA1 (BioGRID) [PMID 30572598]; GTF2IRD1 (BioGRID) [PMID 26275350]; HERPUD1 (BioGRID) [PMID 16289116]; HSPA4 (BioGRID) [PMID 15215856]; KLHDC2 (IntAct/BioGRID) [PMID 22119785, 28514442, 30526872, 33961781]; KPNB1 (BioGRID) [PMID 21832065]; KRAS (IntAct/BioGRID) [PMID 30194290]; LNPK (BioGRID) [PMID 34079125]; LRRC59 (BioGRID) [PMID 34079125]; MFHAS1 (IntAct/BioGRID) [PMID 29513927]; NPLOC4 (BioGRID) [PMID 17872946]; NRAS (IntAct/BioGRID) [PMID 30194290]; OTULINL (BioGRID) [PMID 31056421].
SELENOS interacts with PARK7 (BioGRID) [PMID 18626009]; PPARG (BioGRID) [PMID 30082770]; PTGS2 (BioGRID) [PMID 24089527]; RNF4 (BioGRID) [PMID 29180619]; RNF5 (BioGRID) [PMID 29555962]; RUSF1 (BioGRID) [PMID 33961781]; SAA1 (BioGRID/HPRD) [PMID 12031974]; SAA2 (HPRD) [PMID 12031974]; SAAL1 (BioGRID) [PMID 33961781]; SCN4A (BioGRID) [PMID 33961781]; SEC61B (BioGRID) [PMID 34079125]; SEC62 (BioGRID) [PMID 34079125]; SELENOK (IntAct/BioGRID) [PMID 22119785, 26504085]; SNTG2 (BioGRID) [PMID 25008318]; SRPK2 (IntAct/BioGRID) [PMID 23602568]; ST7 (BioGRID) [PMID 29395067]; SVIP (BioGRID) [PMID 17872946]; SYVN1 (BioGRID) [PMID 16289116, 17872946]; TMEM129 (BioGRID) [PMID 24807418]; TMT1A (BioGRID) [PMID 34079125]; UBE4A (IntAct/BioGRID) [PMID 22119785]; UBXN8 (IntAct/BioGRID) [PMID 22119785]; UFD1 (BioGRID) [PMID 15215856]; VCP (IntAct/BioGRID/HPRD) [PMID 15215856, 16289116, 17872946, 18199748, 21832065, 22119785 and 8 more].
SELENOS is in a complex with CANX (CORUM) [PMID 22016385]; DDOST (CORUM) [PMID 22016385]; DERL1 (CORUM) [PMID 15215856, 16186509, 22016385]; DERL2 (CORUM) [PMID 16186509, 22016385]; RPN1 (CORUM) [PMID 22016385]; RPN2 (CORUM) [PMID 22016385]; SEL1L (CORUM) [PMID 16186509]; SELENOK (CORUM) [PMID 22016385]; STT3A (CORUM) [PMID 22016385]; SYVN1 (CORUM) [PMID 16186509]; VCP (CORUM) [PMID 15215856, 16186509, 22016385].